Organism: Canis lupus familiaris
Source: Gene Ontology annotations
Aspect: biological process
Evidence codes: IEA electronic annotation

Genes annotated directly (1):
- SFRP4 (secreted frizzled related protein 4): involved in, IEA

GO term: negative regulation of sodium-dependent phosphate transport
Any process that stops, prevents, or reduces the frequency, rate or extent of sodium-dependent phosphate transport.
Identifier: GO:2000119
Parent terms: is a negative regulation of transport; is a regulation of sodium-dependent phosphate transport
Regulates: negatively regulates sodium-dependent phosphate transport
